GO term: clathrin coat of trans-Golgi network vesicle
Species: Danio rerio
Database: Gene Ontology annotations
Description: A clathrin coat found on a vesicle of the trans-Golgi network.
Identifier: GO:0030130
Synonyms: clathrin coat of TGN vesicle
Parent terms: is a clathrin vesicle coat; part of Golgi apparatus; part of trans-Golgi network transport vesicle membrane
Child terms with annotated genes: AP-1 adaptor complex (6)
Aspect: cellular component
Evidence codes: IEA electronic annotation

Genes annotated directly: part of, IEA (4):
cltb, cltca, cltcb, cltcl1

Further genes annotated to more specific terms (6):
aftpha ap1s3a ap1m1 slc18a3a ap1g2 slc18a3b
